Gene set: Chromosome 3 trisomy 3p
Species: Homo sapiens
Database: Enrichr library Rare Diseases AutoRIF ARCHS4 Predictions
Set type: genes associated with a disease
Resource: https://amp.pharm.mssm.edu/geneshot/

Genes (200):
NRXN1, GABRA1, MAPT, PVALB, ZNF462, CLCN4, CDK5R1, SEZ6L, CDH18, DLGAP1, KIF1A, CEP126, CTNND2, LONRF2, GRIA1, KIF21A, PNMA2, AKAP6, NAPB, VANGL2, JAKMIP2, ENC1, PPM1L, PBX1, GPR137C,
ADCY1, PDZD4, C11orf87, CSRNP3, PTPRR, SLC12A5, KIF3C, MYEF2, ST8SIA3, PPFIA2, SNAP91, RUFY3, FUT9, SLC1A2, ANKS1B, SCN2A, GABRB3, CA8, RTN1, PRRT2, UNC13A, TMEM130, NMNAT2, CTNNA2, MAPK10,
PRKCG, DIPK2A, KCNQ2, NSG1, NDFIP1, TRIM2, GPRASP1, DPP6, FRRS1L, MAP2, ATP1B2, SLIT2, PLEKHA5, NSG2, MYT1L, SLC24A2, PCP2, PPP2R2B, PCP4, ATP2B2, FZD3, CACNA1G, PGBD5, CNTN3, ADGRL3,
PTPRD, SEZ6L2, YWHAH, BEX1, ANK2, BTBD8, HCN1, SCG3, CADM2, SCD5, RAB3C, KCNC1, GRIN2B, SNRPN, APLP1, FAXC, RASGRF1, TRIM9, NCAM1, ATRNL1, FAIM2, DLG2, NBEA, INPP5F, KIF1B,
TYRO3, SYT1, GRM1, PPP1R9A, RGS8, KCTD8, SULT4A1, DNER, C14orf132, ADGRB3, SEPTIN3, DNAJC6, KCNAB1, MAPK8IP2, SNAP25, DNM3, ZNF532, GRIN2A, RIMS3, TTLL7, ANK3, WASF3, CALM1, STX1B, NDRG4,
AP3B2, PSD2, GRID2, SERPINI1, B3GAT1, GNAO1, FNBP1L, CACNB4, BEX3, LSAMP, DOCK3, RAB3A, HTR5A, CNTN1, CDKL5, CAMTA1, KCNA2, CREG2, GRIA2, MAST1, MAGI2, TRPC3, SHC3, CALB1, GABBR2,
KCNIP4, ELMOD1, GNG13, SLC4A10, PREPL, TSPAN7, PAK3, GALNT17, SYT11, CHN1, SLC4A8, SCN1A, SCN3B, DCLK1, CADPS, RP3-403A15.5, SCN8A, BSN, KLHL1, ATP9A, SLC1A6, KIF3A, KALRN, CACNG7, NRCAM,
STXBP1, SELENOW, FAT3, SLC22A17, ARNT2, TMOD2, TMEFF1, CADM3, DIRAS2, CLASP2, GABBR1, GPRC5B, NAP1L2, ARHGAP5, GABRG2, STOX2, PLPPR4, NREP, ALDOC, CASD1, NOVA1, ACSL6, KIF5A, SYT4, PTPRN2
